{obesity, susceptibility to}
Homo sapiens, Harmonizome dataset OMIM Gene-Disease Associations

Link: http://www.omim.org/entry/601665
Set type: phenotype
Association: gene-phenotype associations by literature evidence for phenotype-causing gene mutations
Measurement: association by literature curation

Genes (7):
ADRB2, ADRB3, CARTPT, ENPP1, FFAR4, GHRL, UCP1
